Organism: Aspergillus nidulans FGSC A4
Source: Gene Ontology annotations
Aspect: cellular component
Evidence codes: IBA biological aspect of ancestor; IEA electronic annotation; ISO sequence orthology

Genes annotated directly (3):
- ANIA_10585 (cytochrome c oxidase subunit VIa): part of, IBA
- ANIA_06255 (cytochrome c oxidase subunit VIb): part of, IEA
- ANID_20019 (cytochrome c oxidase subunit 2): part of, IBA; ISO PMID:6253835

Genes annotated directly: part of, IBA; IEA (5):
- ANIA_02316 (cytochrome c oxidase subunit V)
- ANIA_08118 (cytochrome c oxidase subunit VI)
- ANIA_10553 (cytochrome c oxidase VIIc family protein)
- ANID_20014 (cytochrome c oxidase subunit 1)
- cox5b (cytochrome c oxidase subunit IV)

GO term: respiratory chain complex IV
A part of the respiratory chain, containing the 13 polypeptide subunits of cytochrome c oxidase, including cytochrome a and cytochrome a3. Catalyzes the oxidation of reduced cytochrome c by dioxygen (O2).
Identifier: GO:0045277
Synonyms: cytochrome c oxidase complex
Parent terms: is a cytochrome complex; is a respiratory chain complex; is a transmembrane transporter complex; is a oxidoreductase complex
